positive regulation of granulocyte differentiation
Sus scrofa, Gene Ontology annotations

Any process that activates or increases the frequency, rate or extent of granulocyte differentiation.

Identifier: GO:0030854
Synonyms: up regulation of granulocyte differentiation; up-regulation of granulocyte differentiation; upregulation of granulocyte differentiation
Parent terms: is a positive regulation of myeloid leukocyte differentiation; is a regulation of granulocyte differentiation
Regulates: positively regulates granulocyte differentiation
Child terms with annotated genes: positive regulation of eosinophil differentiation (1); positive regulation of neutrophil differentiation (1)
Aspect: biological process
Evidence codes: IBA biological aspect of ancestor; IEA electronic annotation

Genes annotated directly (1):
- TESC (tescalcin): involved in, IBA; IEA

Genes annotated directly: involved in, IEA (4):
HCLS1, LEF1, EVI2B, HAX1

Further genes annotated to more specific terms (1):
TRIB1
